# HP_ABNORMAL_LIP_PIGMENTATION

Organism: Homo sapiens
Source: MSigDB 2026.2.Hs, Human Phenotype Ontology

Abnormal lip pigmentation. Abnormal coloring of the lip, whereby the lip discolored, blotchy, or darker or lighter than normal. []

Members (5):
- CYB5A (cytochrome b5 type A)
- STK11 (serine/threonine kinase 11)
- PRKAR1A (protein kinase cAMP-dependent type I regulatory subunit alpha)
- CYB5R3 (cytochrome b5 reductase 3)
- ABCD1 (ATP binding cassette subfamily D member 1)

Exact source: HP:0032453
